Organism: Homo sapiens
Source: Probes & Drugs

Targets (9):
- ADRA1A (adrenoceptor alpha 1A): biochemical pActivity 6.26
- ADRA1B (adrenoceptor alpha 1B): biochemical pActivity 6.26
- ADRA1D (adrenoceptor alpha 1D): biochemical pActivity 6.26
- DRD2 (dopamine receptor D2): biochemical pActivity 5.25; cellular pActivity 5.47
- HTR1A (5-hydroxytryptamine receptor 1A): agonist; biochemical pActivity 7.2
- HTR2A (5-hydroxytryptamine receptor 2A): biochemical pActivity 6.39
- HTR2B (5-hydroxytryptamine receptor 2B): biochemical pActivity 6.39
- HTR2C (5-hydroxytryptamine receptor 2C): biochemical pActivity 6.39
- SIGMAR1 (sigma receptor chaperone 1): biochemical pActivity 6.79

Compound: BMY-14802
